# MYPOP (Myb related transcription factor, partner of profilin)

Organism: Homo sapiens
Source: ChEA3 tissue library, pancreas
Content: genes co-expressed with the factor in samples of this tissue

Co-expressed genes (300):
TOB2P1, UFSP1, RP11-223J15.2, MOSPD3, PIP5KL1, RP11-740N7.4, NEURL2, GAPDHS, PPIAP16, AC074141.1, HMGN2P11, HMGB1P17, RP11-478C1.8, RP11-79L9.2, CBY3, GEMIN8P4, RP11-479O9.3, PRR14, RP5-988G15.1, CTD-2319I12.3, RP3-399J4.2, RP1-85D24.3, IQCF1, MMP20, MIX23P1,
PHB1P1, SBK2, HMSD, RP11-684B2.3, CCNJP2, RP11-11M20.2, SRP68P3, KRTAP13-1, AC087392.1, RP11-972P1.8, AC090804.1, AC090945.1, AC015922.7, LARP7P2, CTC-523E23.10, RP11-3J11.1, RP11-166O4.4, RP1-8B22.2, PRR13P3, RP11-312B18.1, RARRES2P8, RP1-90J20.14, RP11-534P19.1, RPL23AP91, KRTAP23-1,
PUDPP3, RP5-1068H6.1, OR6C76, TAF13P2, RP11-757C15.4, AL138706.1, RP11-812D23.1, OR13D1, RP11-5P18.3, RPSAP6, SALL4P5, RP11-93M12.1, CH17-38B12.4, MAGEB18, RP11-337C18.4, MCCD1P2, EIF4E2P2, RP11-208G20.3, RPL12P11, RP11-480N24.4, DDX4, TXNDC8, CTD-2272G21.3, AC002985.3, CTD-2552B11.3,
OSTCP6, HMGB1P16, RP3-323K23.3, MIX23P3, NECAP1P2, TRGVB, MRPL38, FMR1NB, CTD-3193K9.1, RP11-556O9.3, SUCLA2P3, SRP72P2, AC245015.1, CD83, MTND1P16, FOXI1, RBMS2P1, SPAG11B, KCTD9P1, OR5BE1P, CDC42P4, RP11-163O19.16, EDDM3A, RPL17P1, MRPL4,
MTND6P6, PHB1P7, VN1R107P, RP11-586E1.1, KB-1517D11.2, RP11-172F4.2, CTC-429C10.7, RP1-95L4.3, TPT1P5, MAMSTR, CTB-113I20.1, HSD17B7P1, KRT18P26, RP11-357G3.2, SEPTIN4, PES1P2, GRINA, RPL7L1P1, RP11-14I17.1, YDJC, CLCP2, AC018463.4, RP11-757G14.3, DPY19L2P4, MTCO1P35,
AKT1S1, AL049758.2, ENPP7P5, SLX9, RPL39P38, XTBD1P1, PDK2, RP11-401N16.2, PDHA1P1, SEPTIN7P6, CTB-16J4.1, AC104650.1, MTND5P16, RPL13AP23, RP11-290D2.5, TSSK1B, RP11-549B18.3, CUL4AP1, SLC25A6, AL022344.2, CTD-2126E3.5, AC009963.3, ZNF833P, UBAC1, TRIM53BP,
ZNF689, AC020983.5, RP5-878I13.1, CCL3L3, PRPF31, SNAPC2, RPS26P13, CPSF4, MEIOSIN, TRIM51, AC004754.3, RBM42, ATP5MFP1, THAP4, RP11-262H14.5, GARIN6, RP1-121G13.3, RALY, PUF60, RP11-467J12.2, AC144568.4, RP11-626K17.5, CASKP1, RP5-1059H15.1, AC005740.4,
DPRXP5, NSUN5, RP11-79C6.1, RANP8, OR52I2, C16orf46, RPL29P3, SMCO3, IGKV1-12, PRCC, RP11-115C21.4, RP3-393P12.1, UBE2D1, LRRN3, RP11-360D2.2, RP11-471L13.3, AC022153.1, RNF103-CHMP3, RP11-532F6.2, KRTAP13-2, RP11-478C6.2, SLC25A35, OR6M1, RP11-517B11.6, CLDN22,
RP11-29B11.5, RP11-156P1.2, HSPBP1, MRPL53P1, RPL9P29, TSHB, MRPL12, CXCL8, RPL21P121, GRIK1, AC067945.3, RPL7AP26, ISOC2, SGTA, S100G, SMPD2, RP11-744K17.8, GABRQ, SMARCB1, HDHD5, ZNF581, WRAP73, SUMO3, C6orf136, RP11-40C6.2,
RP3-347M6.1, RP11-278C7.1, SLC25A39, POLA2, EMD, GPR75-ASB3, NSFL1C, FAM174C, CHRNB3, RP11-142L1.3, SUGT1P2, CLPP, CTBP2P8, AC005822.1, DUS3L, RP13-395E19.4, ENTREP3, RAC3, RP11-739N20.3, CTD-2525I3.8, GCDH, POLD2, ELAVL1, RP11-147L13.7, NAA10,
METAP1D, EIF1P6, SETP6, RPL14P3, ADISSP, ABHD14A-ACY1, USP26, RP13-401N8.3, RPL12P14, CCDC106, ADRM1, TFPT, RP11-320P11.1, PPAN, RPL8, HAUS8, MOCS3, AC006539.6, CDK2AP2, ALDH7A1P1, VPS26BP1, MRPS2, RP11-271C24.3, CTA-313A17.3, NAA80,
TCP10L, CTD-2021A8.3, CD300C, PNMA6A, SLC9C2, BTN2A3P, OR6K1P, ANO7L1, KCTD9P4, TMEM161A, RPL23AP72, ZNF962P, TOR2A, TSEN34, GNB2, PIAS4, CIMAP1C, AC079807.3, PRR7, TMEM39B, RHBDD3, TOMM40, EEFSEC, PCBP1, SPATA2
